# MYELOMA CD 1 SUBGROUP DOWN

Organism: Homo sapiens
Source: SignatureDB (Staudt laboratory)

Genes (46):
ABHD6, ADAM19, ATP6AP1, BCL2L1, BHLHE41, C1orf115, CCDC125, CD46, CD59, CLIC2, CMTM4, CNTN4, CPEB4, CPNE5, CXXC5, DOK3, ECHDC2, F11R, MINDY2, FLI1, FUT8, GATM, GRAMD2B, HES1, ITPR3, KIAA0040, LAX1, LOC100287814, LOC100507006, NOTCH2NLA, PRKCD, PRKD3, RAB3B, RAB3IP, SCAMP5, SIK1, SLFN11, SMURF1, SPINT1, ST6GAL1, STARD5, TNS3, TRAM2, UCP2, UGCG, UNC93B1
